Relations of Homo sapiens COX6A1 in MSigDB transcription factor motif sets, through Pathway Commons

COX6A1 has its expression controlled by ELK1; GABPA; GABPB2.